Organism: Rattus norvegicus
Source: Rat Genome Database disease ontology annotations
Evidence codes: ISO sequence orthology

Genes annotated directly (1):
- Rlbp1 (retinaldehyde binding protein 1): ISO from CTD; ISO from OMIM; ISO from ClinVar PMID:10102299

Disease: Newfoundland cone-rod dystrophy
A cone-rod dystrophy that has material basis in homozygous or compound heterozygous mutation in the RLBP1 gene on chromosome 15q26.
Identifier: DOID:0111015
Synonyms: NFRCD
Parent terms: is a cone-rod dystrophy; is a retinitis pigmentosa
